# Birth Weight

Organism: Homo sapiens
Source: Harmonizome dataset CTD Gene-Disease Associations
Set type: disease
Association: gene-disease associations by manual literature curation
Measurement: association by literature curation

The mass or quantity of heaviness of an individual at BIRTH. It is expressed by units of pounds or kilograms. (Experimental Factor Ontology, EFO_0004344)

Genes (902):
MBL2, ADCY5, CDKAL1, ADRB1, PON1, LCORL, HMGA2, SOD1, CAT, FOS, JUN, FAS, NR4A1, TP53, HMOX1, IFNG, GSTT1, ANXA2, IL6, CYP1A1, GSR, DUSP1, IL1B, GCLM, EFNB2,
MT2A, TNF, CASP9, NQO1, CCL2, OGG1, HSPA8, CXCL8, SLC7A11, CYP1B1, TXN, DNMT3B, PTGS2, HSPA5, HSPA1B, MYC, TNFSF10, HSPA1A, GSTM1, GSTP1, ICAM1, EGR1, SCARB1, BAX, MAPK1,
ATF3, PDGFRA, PRDX6, ALB, CASP8, HSPD1, NFKBIA, TGFB1, LDLR, CASP3, FSHB, RELA, KCNK5, MAFF, CASP6, ITGB1, NRN1, CLU, GADD45B, CFL1, DNMT1, HMGCL, ANXA1, MAPK3, CENPF,
PPP1R15A, NOS2, PCNA, GPNMB, IL33R, AREG, CRYAB, CALM1, NFE2L2, P4HB, DNMT3A, CCNA2, PRL, ATP5F1B, IGF1, BASP1, SQSTM1, CREB1, BCL2, TNFRSF1B, IL4, GSTA4, GSS, EIF2AK3, GSK3B,
CTNNB1, PGK1, TNFRSF12A, PTTG1, AHR, CASP4, PRKCA, ACTG2, ADORA2B, BMP2, CRP, CCND1, SAA1, SLC2A1, SOD2, JUNB, NR3C1, PIK3R1, CALR, CCNB1, LDHA, COL1A1, VCAM1, TFRC, PKM,
S100A8, IL10, PTK2, CIDEB, ETS2, ADM, APEX1, ADIPOQ, CYCS, SCD, DUSP6, ABCG2, BCL2L11, ID1, PER1, GCLC, FASN, TH, CDH1, ALDH6A1, HSPB1, MAF, ITGAM, TUBA8, FKBP4,
IL1A, LITAF, GPX3, TGFB2, BID, BAK1, ALPL, CCL3, SERPINB8, NCF1, SGK1, HMGCR, TXNRD1, PTHLH, TMPO, TPM3, DDIT3, KRAS, UBE2L3, GSTM3, CSF2, ATF4, AR, PPP3CB, NFIL3,
TF, SAA2, CDC42, BUB1, IGF1R, BDNF, EGFR, NOS3, TMEM37, MMP2, PLD1, LRRFIP1, HSP90AA1, CYP7A1, CDK1, TNFRSF10B, ATP1A1, ZFAND3, VEGFA, LY96, GSN, BHLHE40, MAST4, ARHGAP19, MT1A,
CXCL2, CSAD, KCNJ2, NFKB1, ARG2, DNAJB9, NPRL3, UBE2C, MCM2, H2AC6, TNFRSF1A, GGT1, AURKA, GLA, HSP90AB1, GADD45A, PLS3, PSMD1, GRIN2B, BCL2L1, FGFR1, MKI67, VCPIP1, TK1, CCN2,
NR4A2, PDIA3, JUP, ALAD, CYP11A1, GDF15, BAD, ABCC3, AKT1, APOE, CLK1, IGF2R, CDKN1A, PEBP1, CASP2, CEBPB, SREBF1, APP, ERBIN, EBP, TUBB2A, PPARGC1A, TNFAIP3, BMAL1, MVP,
STMN1, PREPL, GPX2, CDC20, NCAM1, RFC3, BCL3, MMP9, MAFG, NR5A2, TTLL12, ACACA, FABP1, SLC29A2, EDN1, TRIB1, CENPA, ACSL1, ACTA2, SRXN1, USPL1, GAS2L3, FAF1, NDUFS2, GSTA2,
RND3, RACGAP1, AGT, UBE2J1, ASPM, GLS, LCAT, LHCGR, NFKBIZ, MAOA, DHRS3, PRC1, CDK2, HLA-DMA, MAPK14, ERRFI1, CHAC1, TTR, CST3, TUBB3, EREG, CXCL3, PSEN1, PLAUR, GMPPB,
TRIB3, RASA3, ANXA4, UGCG, ACHE, TIPARP, RNF4, PPID, USP7, GPT, STC2, DEPDC1B, EPHB2, CD14, AKT2, ABCC5, CBS, PMS1, MCCC2, CSRNP1, IL11, DUSP5, FOSL1, KIF4A, IL1R2,
CAPNS1, GSTO1, NUCKS1, PER2, SLC30A1, NUSAP1, CSF1, ST3GAL6, RHOBTB1, ANTXR1, IKBKE, BAG3, GFAP, TIMP1, GAP43, MYL1, FABP3, MCM5, ENO2, CXCL9, SRPK3, PLCH1, ARHGAP30, FABP5, CEBPA,
CDKN2B, SRD5A1, RAF1, CYP7B1, KIF20A, PSPH, TFDP2, MARCKSL1, ANXA3, CXCL5, CYP26A1, HSF1, MTOR, BIRC3, ABCA1, FGL1, EHMT2, SHC2, COX10, ACKR2, TIMM44, S100A4, FADS2, SDCBP, P2RX4,
EFNB1, RSRP1, ANP32E, KLF4, FOXO1, ORM1, RPP21, CASTOR1, ALDOA, PIGN, BTBD9, STK17B, PRF1, MAPK11, CCPG1, RPL31, PPBP, MAP2K1, NOX4, ITPR1, DICER1, DTL, CYP2E1, CDKN2A, RPL7,
FGA, PLD2, STEAP4, CCL19, ACADM, SLC40A1, SEMA6C, GAPDH, HSPE1, CDH2, GOT1, MAP1LC3B, PTEN, TOP2A, CMBL, PER3, SYNE1, EIF3B, GLIPR1, DNAJB1, INHBA, MBP, CHPT1, LAPTM5, BGLAP,
F2R, GJA1, LZTS2, SGMS1, ALDH5A1, DDB2, IVD, FLNB, PPP2R1A, XDH, VIM, FOSB, FGF2, BMPR2, MRAS, NT5DC2, SERPINE1, HRAS, CEP152, GPKOW, CLDN8, ATP6V0E1, LRRK1, PROZ, SLC3A2,
EGR2, PRDX2, ADORA1, CEL, S100A9, G6PC1, SLC39A4, NPC2, CCT2, PPARG, ODC1, STAR, IL2, POGK, RAB40C, DCTN6, MDM2, DAZAP1, TUBB2B, SAA3P, SLC27A1, CROT, E2F2, GINS2, CALD1,
ZBTB16, TNFAIP8, H3-3B, ASPH, SRSF2, CDK4, HSPA9, PDE4DIP, SLC7A2, BACH1, TUBA4A, EIF2AK1, MEGF6, TAF13, MIR222, MIR15B, ABHD17A, GSTA1, BNIP3, ELF3, TST, CXCL11, IDH3A, CD59, GRIN1,
RUNX2, LHB, ORM2, FOXP1, RAD51, PRMT6, KCNJ10, HECW2, PKNOX2, GUCY1B1, AHCY, PPARA, THBS1, EPHA2, PGF, ROCK1, NUCB2, DHRS4, PSRC1, APCS, NIPSNAP2, CEP350, ANXA5, PTGER2, PVR,
PPARGC1B, TERT, AHRR, CKS1B, GEM, PRDX1, GPER1, SLC39A8, USP53, GOLGA3, KYAT3, TRIM26, MRPL1, WDR47, APOLD1, MECP2, RRM2, SLC25A20, TRIP13, MFGE8, CCNB2, HOMER3, TBC1D15, NR2F2, TSPAN33,
MIR21, SERPINE2, HOMER1, NEDD4L, ACOX1, MGST1, OSGIN1, HSPA1L, INSIG1, GUCY1A1, EDNRB, BCAT1, CENPE, SMIM14, CDH16, DYNC2I2, BRCA1, ATPAF1, CPNE3, MAPK8, KLHL24, PHLDA3, HSP90B1, PPIA, VASP,
SOCS3, YWHAE, SPC25, NR1D2, AHSA2P, RAB3C, OPHN1, MMP17, SPG7, LRRC8C, SMURF1, RAPGEF6, IDH2, ATP2B1, SNCA, VNN1, EGR3, ABCC1, GPX1, CXCR4, PRPF40A, DET1, CUL4B, ARID4A, DNAJC3,
MED10, XBP1, CCND2, POMC, AKR1C2, HELLS, ZWINT, LCN2, TAP1, RPSA, HGF, MTHFD2, ACTA1, PFAS, KRT80, NMNAT2, PGLS, MCCC1, CYP2U1, NUCB1, LILRB4, MT4, HMGCS1, RGS20, CHD7,
SP1, MAPT, SSB, USO1, PIR, KPNA2, ZFAND2A, KIF23, RNF213, MAD1L1, CAV1, PANK3, LAT2, BIRC6, CFD, ACP5, DBI, F5, CD44, KIF11, CCNF, UBR4, OS9, FABP4, ACE,
TCF4, EPHA7, VWF, SPP1, GPAM, CPT2, EFNA1, CYP1A2, EIF2A, KIF2C, GAL, FBXO32, WEE1, PJA2, CTBP1, SNU13, SEPTIN9, QPRT, RALGPS2, PCF11, CLEC11A, PI4K2B, MMP19, SLC39A11, BCL6,
PFKFB3, CXCL12, ALDH2, PECAM1, FADS1, PLCB1, CP, PPFIBP2, SLC43A1, GNG7, CPEB3, PPM1G, BST1, PTGER4, HK2, UBE2K, SOX9, XRCC1, PDIA6, UGDH, TUBA1A, CAPN2, MT1X, MME, C1S,
SEC14L2, HR, EFNA3, CASP8AP2, KCND3, GJB2, DIDO1, SLC18A2, RHBDF1, ATF6, NIPSNAP1, ACAA2, ABCC4, PLCG1, CDKN1B, ABCB1, PLPP3, NOS1, MEG3, EZR, SYVN1, SATB2, KCNAB1, KIF14, ATP8A1,
MKLN1, EIF4G3, PSMD14, MR1, DLG5, SGO2, KIT, SOCS2, IRS2, TGFBR1, SAT1, ATP1B2, GEMIN4, TMTC2, MYO1D, PBX2, DAPK1, MCM3, HADH, IDH1, GNRH1, LAMA1, MCM4, NCF2, MALT1,
NPTX1, GRM2, TUBB4B, PLXNB2, DEDD2, ABCC2, SCNN1A, MAP2K6, PRKAA1, BRCA2, ALDH3A1, DNAJB4, HSD17B4, HSPA4, CRYAA, GSTM2, BACH2, RBM12, FST, GSTA3, BUB1B, DNAJA1, CDCA7L, CDK2AP2, GRK6,
AMH, FADD, BCL11A, GPI, COX15, MGLL, PELO, NGF, SLC11A2, SERPINB2, C1orf162, AKT3, CCNG2, KDELR2, FAM185A, LPCAT1, LPXN, BAIAP2L1, TUBA1C, LGSN, MSI2, LNPEP, TGFB3, MMP1, MT-ATP6,
ENC1, OPRK1, HGD, RAD18, MGAT2, CLMN, ENTPD1, PITPNC1, COLEC12, GALK1, CDC14B, SLC20A2, LBR, CD36, ESR2, HIF1A, TSHB, CKB, H2AX, YPEL5, FRMD4A, TINF2, KLF12, PRICKLE1, BDH2,
ASGR1, TAX1BP3, SERPINB1, EPHA1, RPL32, HMGB2, GAD1, ADORA2A, APOA4, TSC22D3, INA, HIBADH, LYPLA1, SEMA5A, ITGB8, RUNX1T1, ERCC6, GPR137B, STAT1, ATF2, GOLGA4, TNPO3, KLK13, EGFL8, OCLN,
NAT1, IFI27L2, CD82, ITPR2, ITGB3BP, CENPU, LSS, B2M, IFRD1, HNRNPR, FASLG, DHCR7, MSMO1, FOXP3, ATXN3, MCL1, EEF1D, NUDT1, MCM6, LMNA, SOS1, SLC41A2, MYL2, DNAJA4, IFITM2,
AGPAT3, HJURP, GRIN2A, THRA, DIO2, EIF2S1, RAD54L, SSR1, UBE2D2, RPS10, EXOSC2, ALDH4A1, CDKN1C, IDI1, CAVIN2, CDK5R1, PRKAB1, RDH11, CLGN, NTRK3, EEF1A2, PTBP1, GGH, UBE2N, JPT1,
SLC2A3, CCT6A

Link: http://ctdbase.org/detail.go?type=disease&acc=MESH:D001724
